hsa-miR-4520a-5p
Homo sapiens, Harmonizome dataset TargetScan Predicted Nonconserved microRNA Targets

Link: http://www.targetscan.org/cgi-bin/targetscan/vert_70/targetscan.cgi?mirg=hsa-miR-4520a-5p
Set type: microRNA
Association: target gene-microRNA associations predicted using nonconserved miRNA seed sequences
Measurement: association by computational motif search

Genes (79):
FLRT2 STX16 SPATA31C1 UPF3A SPATA31C2 PHF20 TRIM54 CD36 EMC1 LCMT2 GAB2 KBTBD11 COL4A5 TSTD3P TMTC1 SPTLC1 SLCO3A1 NLGN3 MAPK10 RABGAP1 TOMM6 CLEC3A SBF2 RSPO1 SIRT5
ZIK1 PROM1 SLC36A1 THAP3 ATXN7L1 ARHGEF17 CHRDL1 SYNJ2 IQGAP2 MUC4 ALKBH1 NR2E3 ZNF341 FBLN7 AJAP1 CLEC4G ITSN2 PGD SLC6A1 CAMSAP1 STPG1 ZMYND8 GRIN2C LRRFIP1 PYCR1
SFSWAP PAFAH1B1 AMIGO3 C2CD4C RBM22 GPBP1 CLSTN3 JPT1 LPAR5 STARD5 FGFRL1 NLGN2 MYOCD ZNF805 IRX6 PRRG2 EPS8L2 PDCD2 PIAS4 EMC8 MIDEAS GRIN1 ADAP2 SLC2A4 TENM2
BCL7A MGRN1 DMD PTPN5
